Compound: mirdametinib
Species: Homo sapiens
Database: Probes & Drugs

Targets (4):
- MAP2K2 (mitogen-activated protein kinase kinase 2): cellular pActivity 9.05
- BRAF (B-Raf proto-oncogene, serine/threonine kinase): biochemical pActivity 7.77
- MAP2K1 (mitogen-activated protein kinase kinase 1): biochemical pActivity 9.22
- MAP3K1 (mitogen-activated protein kinase kinase kinase 1): biochemical pActivity 8.15
